Gene list: Fibrodysplasia ossificans progressiva
Species: Homo sapiens
Database: Enrichr library Jensen DISEASES
Set type: genes associated with a disease
Resource: http://diseases.jensenlab.org/

Genes (14):
ACVR1, ACVR1C, BMP4, BMPR1A, BMPR1B, FKBP1A, FKBP1C, GNAS, NOG, RUNX2, SMAD5, SMAD9, SP7, TMEM119
